# meiotic chromosome condensation

Organism: Rattus norvegicus
Source: Gene Ontology annotations
Aspect: biological process
Evidence codes: IBA biological aspect of ancestor; ISO sequence orthology

Compaction of chromatin structure prior to meiosis in eukaryotic cells.

Genes annotated directly (7):
- Smc2 (structural maintenance of chromosomes 2): acts upstream of or within, ISO
- Ncaph2 (non-SMC condensin II complex, subunit H2): involved in, IBA; ISO
- Ncapd2 (non-SMC condensin I complex, subunit D2): involved in, IBA
- Mastl (microtubule associated serine/threonine kinase-like): involved in, ISO
- Smc4 (structural maintenance of chromosomes 4): acts upstream of or within, ISO
- Ncapd3 (non-SMC condensin II complex, subunit D3): involved in, IBA
- Ncaph (non-SMC condensin I complex, subunit H): acts upstream of or within, ISO | involved in, ISO

Identifier: GO:0010032
Synonyms: chromosome condensation involved in meiotic cell cycle
Parent terms: is a chromosome condensation; is a chromosome organization involved in meiotic cell cycle
